Organism: Mus musculus
Source: Gene Ontology annotations
Aspect: cellular component
Evidence codes: IEA electronic annotation; ISO sequence orthology; ISS sequence or structural similarity

Genes annotated directly (1):
- Clu (clusterin): located in, ISS; IEA; ISO

GO term: perinuclear endoplasmic reticulum lumen
The volume enclosed by the membranes of the perinuclear endoplasmic reticulum.
Identifier: GO:0099020
Parent terms: is a endoplasmic reticulum lumen; part of perinuclear endoplasmic reticulum
